# glucocorticoid deficiency 4 with or without mineralocorticoid deficiency

Organism: Mus musculus
Source: Alliance of Genome Resources disease annotations
Evidence codes: IEA electronic annotation

A familial glucocorticoid deficiency that has material basis in homozygous or compound heterozygous mutation in the NNT gene on chromosome 5p12.

Associated genes (1):
- Nnt (nicotinamide nucleotide transhydrogenase): implicated via orthology, IEA based on NNT (Hsa)

Identifier: DOID:0061243
Synonyms: GCCD4; Glucocorticoid Deficiency 4
Parent terms: is a autosomal recessive disease; is a familial glucocorticoid deficiency; is a Adrenal Insufficiency
